# ZNF257 (zinc finger protein 257)

Organism: Homo sapiens
Source: ChEA3 tissue library, cervix
Content: genes co-expressed with the factor in samples of this tissue

Co-expressed genes (300):
RP11-483K5.2, AC145141.1, CCL16, HMGB1P1, RP11-58E21.1, PANO1, ZNF716, PYCARD, PMCHL2, CIART, LY6G5C, KCNG4, PDE1B, MAGEB10, CNTNAP2, AK7, AC104306.1, RPL26P19, MTND1P10, RP3-499B10.3, ZNF418, DTNA, HYLS1, GABRB3, AGXT,
AL354828.2, XXBAC-BCX105G6.12, TLR7, KIAA1210, CTB-50L17.14, NSG1, RP11-302B13.1, RP11-648O15.1, PPM1K, OTUD6A, C6orf141, ZNF677, RP11-383G6.4, AC098614.2, BCAS1, ZNF829, CTB-134H23.3, CFAP299, ZCWPW2, SRP72P2, COL9A1, RAB36, PRSS40A, AC004953.1, SEPTIN14,
ZNF432, PRMT8, TCF23, ZNF321P, EIF1AY, NWD1, RP11-229P13.2, RNF180, BCORP1, RHBDL2, TRAPPC4, DMGDH, PLA2G7, ZNF440, CRCP, ZNF99, POTEE, CTD-2369P2.10, RNF223, GUSBP5, AC111200.2, TERF1P5, CCDC24, TAF8, DYNC2LI1,
IL17RE, NIBAN3, FREM2, LRRC37A5P, GRAMD4P3, KNG1, TAPBPL, ZNF461, CRB3, TMC1, POU5F1B, RP11-2I17.1, ZNF486, DLEC1, PIWIL2, SLC19A3, LRMDA, SULT2A1, ZNF439, IQCN, STARD10, PDCD6IPP2, SNX29P2, COX18, NOS2P3,
PLA2G4D, C12orf60, SPACA9, TAF3, MPIG6B, BHMT, GFRAL, CPAMD8, BDKRB1, RP11-74M13.4, DSCAM, PCDHB16, CFAP107, RP11-805F19.4, KCNJ6, SNAP29, IFT22, GDF5-AS1, NOTO, MRO, RP4-673D20.3, AL353898.1, DMC1, CTC-559E9.6, CYCSP35,
RP11-229A12.2, RP11-262D11.2, CFAP97D1, G6PC2, ATP12A, DZANK1, TRIM69, RAC1P4, RSPH3, AC126365.1, RPL18AP16, RP1-140J1.4, SLC36A2, OR7E21P, CCDC27, SNX18P14, COL28A1, ZIC4, RBMXP2, SLC30A8, HNRNPA1P43, PPIAP13, AC068044.1, CH17-125A10.1, HNRNPABP1,
MYH4, SPTSSB, KRTAP5-4, FAM197Y2, MYH13, KRT8P24, ZFP2, KRT18P51, AIRIM, MCHR2, CCDC60, RP11-417N10.5, CEP112, MDS2, ZSWIM7, SLC60A1, ZNF487, ZNF875, HAVCR1, UGT2A1, C2, ABCC13, EXD1, SLC39A5, LGALS14,
CTD-2349B8.1, GLYATL2, ZNF726, TTLL10, SNX18P12, ZNF329, INIP, FHIT, GAL3ST4, NRROS, SLC13A3, C8orf34, DYNLT2B, LRRC43, NOXO1, RPLP0P2, RGS11, CFAP251, RP11-490K7.1, PLA2G4C, MYOG, SHANK2, GRK4, INSL3, GOLGA2P9,
ZNF114, SUN3, SUCLG2P4, CELP, RPL12P42, ZNF790, RP11-457M11.6, RASL10A, KRT8P18, NBEAP1, RAMP3, GFRA1, ATP1A4, CES4A, TEKT3, PPM1D, HSP90AB7P, POLN, AS3MT, HMGN2P3, AC008132.13, EEF1A1P5, SLC12A8, PRORY, HMGB1P39,
WFDC11, TMEM106A, RP11-849H4.2, CCDC144NL, ZDHHC15, RPS11P6, RP4-701O16.5, RPL10AP3, ACP3, TBXA2R, RP11-294O2.1, SKA2P1, RP11-553P9.1, AC000089.3, KANK3, CECR2, PIPSL, DNAH7, UGT1A1, MTFMT, RELN, GTF2IRD2P1, RPL17-C18orf32, CTD-2510F5.6, AC007040.11,
ANAPC11, PCP4, FAM180A, RP11-756P10.3, RP11-153M7.3, ZNF141, AMD1P4, NAP1L1P1, LACTB, P2RX2, LAMB4, ZNF83, C12orf43, HSPA8P1, AC138517.6, ABHD1, TUBA5P, SNX22, PPP1R14BP2, SGTB, NRL, TMEM213, CYP2B6, ILKAP, LMOD3,
FBXO27, CA5A, INSYN1, OPA3, FSD1, GP2, RP11-542C16.2, ZNHIT1, NPAP1P2, TTPAL, SYT5, PKNOX1, LLNLF-173C4.1, ZBTB8B, HNRNPA1P40, RPL21P122, GPR4, GPR27, RPS8P3, AL360294.1, RP11-791G16.2, HSP90AA4P, UBBP2, PCDHA9, CLN8
